TRIL (Homo sapiens): relations recorded in curated interaction databases

TRIL interacts with MAP6 (BIND) [PMID 15604093]; MLLT11 (IntAct) [PMID 35253622]; NCOA1 (BIND) [PMID 15604093]; PNRC1 (BIND) [PMID 15604093]; PSMC5 (BIND) [PMID 15604093]; RXRB (BIND) [PMID 15604093]; RXRG (BIND) [PMID 15604093]; TLR3 (IntAct) [PMID 21911501]; TLR4 (BioGRID) [PMID 19710467].